Organism: Homo sapiens
Source: Human Phenotype Ontology gene annotations

Genes with this phenotype in their diseases (1):
- TP73 (tumor protein p73): ciliary dyskinesia, primary, 47, and lissencephaly (OMIM:619466)

Further genes annotated to more specific terms (1):
GAS2L2

Phenotype: Abnormal mucociliary clearance
An anomaly in the system of mucociliary transport, which functions to transport the mucous layer lining the respiratory epithelium by ciliary beating.
Identifier: HP:0031602
Synonyms: Abnormal mucociliary transport
Parent terms: is a Abnormal respiratory system physiology
Child terms with annotated genes: Impaired nasal mucociliary clearance (1)
